Organism: Homo sapiens
Source: TFLink, small- and large-scale evidence

Targets (3897):
A2ML1 AAAS AACS AADAT AAGAB AAMDC AANAT AAR2 AARS1 AASDH AATF ABCA3 ABCA7 ABCB9 ABCC3 ABCD1 ABCF2 ABHD11 ABHD16A ABHD17A ABHD2 ABHD6 ABI1 ABLIM1 ABLIM2
ABR ABTB1 ACACA ACAD11 ACAD8 ACADS ACADSB ACADVL ACAN ACAP3 ACBD6 ACD ACE ACLY ACOT1 ACOT13 ACOT8 ACOT9 ACOX1 ACP2 ACP6 ACSBG1 ACSF3 ACSL6 ACSS2
ACTA2 ACTB ACTMAP ACTR2 ACTR3C ACTR5 ACVR1B ACY1 ACYP2 ADAMTS5 ADAMTSL5 ADAP2 ADAT2 ADCK5 ADCY9 ADD1 ADD3 ADGRE3 ADGRF3 ADGRG1 ADGRG7 ADGRL1 ADGRV1 ADHFE1 ADM5
ADO ADPGK ADPRHL1 ADPRM ADRM1 ADSS2 AEN AFF1 AFG3L2 AFMID AGA AGAP3 AGBL2 AGBL3 AGFG2 AGK AGL AGO2 AGO3 AGRN AGTPBP1 AGXT2 AHCTF1 AHCY AHCYL1
AHCYL2 AHNAK AHRR AHSA1 AIFM1 AIMP2 AJM1 AK2 AK7 AKAP10 AKAP13 AKAP17A AKAP8 AKAP8L AKIRIN1 AKR1A1 AKR7A2 AKT1 AKT1S1 AKT2 ALDH18A1 ALDH3A2 ALDH3B2 ALDH4A1 ALDH7A1
ALDOA ALG10B ALG2 ALG3 ALKBH5 ALKBH7 ALOX12B AMACR AMER1 AMOT AMPD2 AMPH AMZ2 ANAPC13 ANAPC4 ANAPC5 ANG ANGEL1 ANGEL2 ANGPTL6 ANK2 ANKIB1 ANKMY1 ANKMY2 ANKRA2
ANKRD11 ANKRD12 ANKRD13A ANKRD13C ANKRD13C-DT ANKRD16 ANKRD17 ANKRD2 ANKRD27 ANKRD35 ANKRD40 ANKRD42 ANKRD46 ANKRD52 ANKRD62 ANKRD9 ANKZF1 ANO1 ANO10 ANO8 ANP32A ANXA2R ANXA3 AOAH AP1S1
AP2B1 AP2M1 AP2S1 AP3D1 AP3S1 AP3S2 AP4B1 AP5Z1 APBB3 APC APEH APH1B APPBP2 APRT AQP11 AQP7 AQR ARAP1 ARF1 ARF3 ARF6 ARFGAP2 ARHGAP1 ARHGAP17 ARHGAP21
ARHGAP26 ARHGAP27 ARHGAP28 ARHGAP45 ARHGDIA ARHGEF10L ARHGEF17 ARHGEF18 ARHGEF2 ARHGEF28 ARHGEF3 ARHGEF40 ARID4B ARID5B ARIH1 ARL1 ARL4C ARL4D ARL6 ARL6IP1 ARL6IP6 ARL8A ARMC10 ARMC5 ARNT
ARPC4 ARPC4-TTLL3 ARPC5L ARRDC1 ARRDC2 ARSJ ARTN ARV1 ASAH1 ASAH2B ASAP3 ASF1B ASH1L ASIC1 ASMTL ASPH ASPSCR1 ASS1 ASTN2 ASZ1 ATAD2 ATAD3B ATE1 ATF2 ATF7
ATF7-NPFF ATF7IP ATF7IP2 ATG101 ATG12 ATG13 ATG16L1 ATG16L2 ATG2A ATG4B ATG4D ATG9A ATL3 ATMIN ATN1 ATOSB ATP13A2 ATP13A3 ATP13A4 ATP1A1 ATP23 ATP2A1 ATP5MC1 ATP5MC2 ATP5MC3
ATP5PD ATP6AP2 ATP6V0A2 ATP6V0C ATP6V0E2 ATP6V1G1 ATP6V1G2 ATP6V1G2-DDX39B ATP6V1H ATP8A1 ATP8B4 ATPAF1 ATPSCKMT ATR ATRAID ATXN1L ATXN2L AUH AURKAIP1 AUTS2 AXIN1 AXIN2 B3GALNT2 B4GALNT3 B4GALT3
B4GALT7 B9D1 BAD BAG2 BAIAP2 BAIAP2L1 BAIAP3 BANF1 BANP BAP1 BAZ2A BBLN BBOF1 BBS1 BCAP29 BCAP31 BCAS3 BCAS4 BCAT2 BCCIP BCKDHB BCL10 BCL2L12 BCL3 BCL6
BCL9 BET1L BICC1 BICD1 BICRA BIRC5 BLCAP BLTP1 BLTP3B BLVRA BLVRB BMF BMP6 BMS1 BOD1 BOLA1 BOLA3 BORCS5 BORCS8 BPHL BRAF BRAT1 BRCC3 BRD3 BRD3OS
BRD8 BRD9 BRF2 BRICD5 BRIX1 BRMS1L BSCL2 BTBD10 BTBD2 BTN3A3 BUB3 BUD31 BZW1 BZW2 C10orf143 C11orf24 C11orf68 C11orf98 C12orf43 C12orf57 C12orf60 C17orf100 C17orf67 C17orf75 C18orf21
C19orf44 C19orf48P C1orf159 C1QTNF2 C1QTNF3 C1QTNF6 C2 C21orf58 C21orf91 C2CD2L C2CD3 C2CD4C C2orf15 C2orf81 C3 C3orf38 C4orf33 C5orf22 C6orf120 C6orf62 C8G C8orf33 C8orf44 C8orf58 C8orf82
C9orf43 C9orf72 C9orf78 CA11 CA5B CAAP1 CAB39L CABLES2 CACFD1 CACNA1A CACTIN CALCOCO1 CALCOCO2 CALD1 CALM1 CALM2 CALM3 CALML6 CALR CALR3 CAMKK2 CAMKV CAMLG CAMSAP1 CAMSAP2
CAMTA1 CANT1 CANX CAPN1 CAPN10 CAPN15 CAPN5 CAPN8 CAPRIN2 CAPZB CARD14 CARM1 CARMIL3 CARS2 CASKIN2 CASP2 CASP3 CASP9 CATSPERG CAV2 CBFA2T2 CBFA2T3 CBR4 CBX3 CBX5
CBY1 CC2D2B CCAR2 CCDC106 CCDC107 CCDC112 CCDC12 CCDC124 CCDC137 CCDC142 CCDC159 CCDC174 CCDC177 CCDC183 CCDC191 CCDC198 CCDC40 CCDC47 CCDC57 CCDC59 CCDC6 CCDC71 CCDC71L CCDC78 CCDC85C
CCDC86 CCDC88A CCDC88B CCDC88C CCDC9 CCDC90B CCDC97 CCL17 CCM2 CCN1 CCN3 CCNB3 CCNC CCNDBP1 CCNE1 CCNF CCNJL CCNK CCNL1 CCNQ CCP110 CCPG1 CCT5 CCT7 CCT8
CD101 CD160 CD164 CD55 CD58 CD6 CD82 CD99 CDC20 CDC34 CDC37L1 CDC40 CDC42 CDC42EP4 CDC42SE1 CDC45 CDC5L CDC6 CDCA3 CDCA7L CDH15 CDH23 CDIPT CDK12 CDK16
CDK19 CDK2AP2 CDK3 CDK5 CDK5RAP1 CDK6 CDK9 CDKL3 CDKN1A CDKN2C CDKN2D CDKN3 CDON CDS2 CDT1 CDV3 CDX4 CEBPA CEBPG CEBPZOS CELSR3 CEMIP CENPE CENPN CENPP
CENPT CENPV CEP104 CEP112 CEP131 CEP170 CEP19 CEP20 CEP290 CEP44 CEP57L1 CEP63 CEP72 CEP89 CEP95 CERS5 CERT1 CFAP20 CFAP298 CFAP298-TCP10L CFAP410 CFAP68 CFAP91 CFAP96 CFL1
CFL2 CFTR CGGBP1 CHAC1 CHAF1B CHAMP1 CHCHD3 CHCHD4 CHCHD7 CHD2 CHD3 CHD9 CHERP CHFR CHKA CHLSN CHM CHML CHMP1B CHMP3 CHMP4B CHMP7 CHRAC1 CHRNB1 CHST15
CHSY1 CHTF18 CIAO2A CIAO3 CIB2 CIC CIMAP1D CIMIP1 CIMIP5 CIRBP CITED2 CKAP2L CLBA1 CLCN2 CLCN6 CLCN7 CLDN6 CLEC16A CLIC1 CLIC3 CLK3 CLN3 CLN8 CLOCK CLP1
CLPB CLPTM1L CLPX CLTB CLTCL1 CMAS CMC2 CMC4 CMIP CMKLR1 CMTM6 CNBD2 CNDP2 CNIH3 CNNM3 CNNM4 CNOT10 CNOT4 CNOT6 CNOT7 CNOT9 CNPY2 CNTD1 CNTN2 CNTRL
CNTROB COA3 COA5 COA6 COG1 COG2 COG5 COL11A2 COL1A1 COL22A1 COL5A3 COL6A1 COL9A2 COLGALT1 COLQ COMMD1 COMMD2 COMMD5 COMMD6 COMMD7 COMMD9 COPG1 COPG2 COPS2 COPS4
COPS5 COPS7B COPZ1 COQ10A COQ2 COQ3 COQ4 COQ5 COQ8B CORO1A CORO1C CORO6 CORO7 CORO7-PAM16 COX11 COX16 COX19 COX20 COX6B2 COX7A2L CPAMD8 CPE CPEB2 CPEB4 CPLANE1
CPNE1 CPNE7 CPPED1 CPSF1 CPSF2 CPSF4 CRADD CRAMP1 CREBBP CREBRF CRIPAK CRTC2 CRY2 CRYGN CRYZ CRYZL1 CSE1L CSF3R CSKMT CSNK1D CSNK2A1 CSNK2A2 CSNK2B CSPG5 CSPP1
CSRNP2 CST3 CSTB CSTPP1 CTBS CTDP1 CTDSP2 CTDSPL CTF1 CTNNB1 CTNNBIP1 CTPS1 CTR9 CTRL CTSA CTTN CTTNBP2 CTTNBP2NL CTU1 CTU2 CTXN1 CUL1 CUL2 CUL4A CWC15
CWC25 CWC27 CX3CL1 CYB561 CYB561A3 CYB561D1 CYB561D2 CYB5D1 CYB5R1 CYB5R2 CYBC1 CYC1 CYP20A1 CYP27C1 CYP39A1 CYP4F3 CYREN CYRIB CYTH1 CYTH2 CZIB DAAM1 DAGLA DALRD3 DAP3
DAPK2 DAXX DAZAP2 DBF4 DBP DCAF7 DCAF8 DCLRE1B DCP1A DCP2 DCPH1 DCTN5 DCUN1D2 DCUN1D3 DDB2 DDHD1 DDIAS DDIT3 DDX1 DDX17 DDX19B DDX23 DDX39B DDX42 DDX5
DDX54 DDX55 DDX56 DDX59 DDX6 DDX60L DENND1C DENND3 DENND4A DENR DEPDC1B DEPDC7 DESI1 DESI2 DFFB DGAT1 DGAT2 DGCR8 DGKD DGKE DGKG DGKQ DGKZ DHCR7 DHRS1
DHRS4 DHX16 DHX33 DHX57 DHX9 DIABLO DIAPH1 DICER1 DIDO1 DIPK1B DIPK2A DIS3L DISP3 DIXDC1 DKKL1 DLD DLEU1 DLG1 DLG4 DLGAP2 DLGAP4 DLGAP5 DLST DMAP1 DMGDH
DMXL2 DNAAF1 DNAAF3 DNAH5 DNAI4 DNAJA2 DNAJB1 DNAJB11 DNAJB12 DNAJC16 DNAJC17 DNAJC19 DNAJC2 DNAJC21 DNAJC24 DNAJC25 DNAJC25-GNG10 DNAJC28 DNAJC4 DNAJC5 DNAJC5B DNAJC8 DNASE1 DNM1 DNM1L
DNM2 DNMT1 DNPEP DNTTIP1 DOCK1 DOCK4 DOCK5 DOCK9 DOHH DOK4 DONSON DOP1A DOP1B DORIP1 DOT1L DPAGT1 DPF1 DPF2 DPH1 DPH2 DPM1 DPP9 DPY19L3 DPY19L4 DPYD
DRAP1 DRC3 DRC9 DRG2 DROSHA DSTYK DTD1 DTL DTWD1 DUS1L DUS2 DUS4L DUSP11 DUSP2 DUSP28 DUSP5 DUSP6 DUSP8 DUT DUX4 DXO DYNC1H1 DYNC1I2 DYNC2I2 DYNLT2B
DYRK1A DYRK4 DZIP1L E2F3 E2F4 E4F1 EAF2 ECHDC3 ECI2 ECM1 ECPAS ECSIT EDC3 EDC4 EDEM1 EDIL3 EED EEF1AKMT2 EEF1AKMT3 EEF1D EEF1E1 EEF1E1-BLOC1S5 EEF2 EEF2K EEF2KMT
EEIG1 EFCAB7 EFHC1 EFHD2 EFL1 EFNA1 EFNA2 EFNA3 EFNB2 EFR3A EFR3B EGFL7 EGLN2 EGLN3 EHBP1 EHMT1 EIF1AD EIF2AK3 EIF2B1 EIF2D EIF3A EIF3B EIF3E EIF3F EIF3J
EIF3M EIF4A1 EIF4A3 EIF4G2 EIF5B ELL ELMO2 ELOB ELOC ELOVL1 ELOVL5 EMD EME2 EMG1 EML2 EML4 EMSY ENG ENO1 ENPP3 ENPP6 ENTPD2 ENTPD5 ENY2 EOLA1
EP400 EPAS1 EPB41L1 EPC2 EPCAM EPHA1 EPHB2 EPN1 EPS8 ERC1 ERCC6L2 ERI1 ERI2 ERICH1 ERLIN1 ERN1 ERP29 ERP44 ERVK3-1 ESCO1 ESF1 ESPN ESR2 ESRP2 ESRRA
ESRRB ESYT1 ETHE1 ETV2 ETV5 EVI5L EVL EWSR1 EXD2 EXD3 EXO1 EXOC3 EXOC4 EXOC6B EXOC7 EXOSC3 EXOSC6 EXOSC9 EXPH5 EXTL3 EYA2 EZH1 EZH2 EZR F2RL1
FAABTP FAAP100 FAAP20 FAAP24 FABP5 FADS2 FAF1 FAM110A FAM120A FAM120AOS FAM120C FAM13B FAM13C FAM156A FAM162A FAM168A FAM181B FAM193A FAM20B FAM219B FAM222A FAM222B FAM227A FAM227B FAM228B
FAM241B FAM24B FAM32A FAM3A FAM3C FAM43A FAM50B FAM53C FAM76A FAM86C1P FAN1 FANCA FANCC FANCD2 FANCI FARP2 FARS2 FARSB FAU FBH1 FBLN1 FBN3 FBRS FBXL12 FBXL13
FBXL14 FBXL19 FBXL2 FBXL3 FBXL5 FBXL8 FBXO11 FBXO15 FBXO22 FBXO3 FBXO31 FBXO33 FBXO4 FBXO46 FBXO8 FBXO9 FBXW2 FBXW5 FBXW8 FCHO1 FCHSD2 FCSK FDPS FDXR FEM1A
FEM1B FEN1 FEZ2 FGD6 FGFR1 FGFR1OP2 FGFR3 FGFR4 FHOD1 FICD FIGNL1 FIRRM FIS1 FIZ1 FKBP15 FKBP1B FKBP2 FKBP3 FKBP5 FLCN FLI1 FLNA FLNB FLYWCH1 FMC1
FNBP4 FNDC11 FNTA FOLR1 FOS FOSL1 FOSL2 FOXJ3 FOXK2 FOXN4 FOXO3 FOXO6 FOXP1 FOXP2 FPGS FRA10AC1 FRAT1 FRAT2 FRMD6 FRS3 FSCN2 FSD1 FSIP1 FSTL3 FTCD
FTO FUBP3 FUS FXYD5 FYCO1 FZD10 FZD5 FZD9 G6PD GABARAP GABBR1 GABPB1 GABPB2 GABRE GADD45A GADD45B GAL GAL3ST1 GAL3ST3 GALE GALK1 GALK2 GALNT10 GALT GAN
GANAB GANC GAPDH GARNL3 GARS1 GAS7 GATAD1 GATAD2A GATC GCDH GCNT1 GCNT2 GDF15 GDF7 GDF9 GDPD5 GEMIN5 GEMIN6 GEMIN7 GET3 GET4 GFAP GFER GFM2 GFPT1
GFUS GGACT GGH GGNBP2 GGPS1 GHDC GHITM GID8 GINS4 GIPC1 GIT1 GJB1 GLG1 GLOD4 GLRX5 GLTP GLUD1 GM2A GMCL1 GMEB2 GMNN GMPR2 GNAI2 GNAS GNAZ
GNB1 GNB2 GNE GNL1 GNPDA2 GNPNAT1 GNS GOLGA1 GOLGA3 GOLGA5 GOLGA8B GOLGB1 GOLM2 GOLPH3 GP2 GP6 GPANK1 GPAT4 GPATCH2 GPATCH2L GPATCH8 GPBP1 GPBP1L1 GPHN GPKOW
GPR108 GPR137 GPR157 GPRIN2 GPS1 GPT2 GPX1 GPX2 GRAMD1A GRHL3 GRIPAP1 GRK4 GRM4 GRPEL1 GRPEL2 GSDMA GSK3A GSN GSPT1 GSS GSTCD GSTK1 GSTZ1 GTF2H3 GTF2H4
GTF2I GTF3C2 GTF3C3 GTPBP10 GTPBP2 GTPBP3 GTPBP4 GTPBP6 GUCD1 H1-10 H1-4 H2AC21 H2AC7 H2AZ1 H3-3A HABP4 HAGHL HAP1 HARBI1 HARS1 HARS2 HAS3 HAUS3 HAUS4 HAUS5
HAUS6 HAUS7 HAUS8 HBP1 HBS1L HDAC1 HDAC11 HDAC2 HDAC3 HDAC4 HDAC6 HDDC3 HDGF HDGFL1 HDGFL2 HDGFL3 HDHD3 HDIP1 HDLBP HEBP1 HEBP2 HECTD4 HELB HEMK1 HENMT1
HES3 HES7 HEXD HEY1 HGH1 HIBADH HID1 HIKESHI HILPDA HINT1 HIP1 HIPK3 HIRA HIRIP3 HJV HLA-DPB1 HLTF HM13 HMBOX1 HMG20B HMGB1 HMGCL HMGCR HMGXB3 HMOX2
HNF4G HNRNPA0 HNRNPA1 HNRNPA2B1 HNRNPA3 HNRNPAB HNRNPF HNRNPL HNRNPU HOMER2 HOMEZ HOOK2 HOXA10 HOXB13 HOXC4 HOXC6 HOXC9 HPCAL1 HPN HPRT1 HPS1 HPS3 HR HSD11B1L HSD11B2
HSD17B10 HSD17B8 HSDL1 HSP90AA1 HSP90B1 HSPA13 HSPA1A HSPA1B HSPA8 HSPB6 HSPBP1 HSPD1 HSPE1 HSPE1-MOB4 HSPG2 HSPH1 HTATSF1 HTD2 HTT HYAL1 HYAL2 HYCC2 IARS1 IARS2 ICAM3
IDE IDH3A IDI1 IER2 IER5 IFFO2 IFRD2 IFT140 IFT172 IFT38 IFT43 IFT52 IFT56 IFT81 IGF1R IGFN1 IGHMBP2 IGSF11 IGSF22 IGSF8 IK IKBKB IKBKE IKZF5 IL18
IL1R1 IL23A IL24 IL5 IL6ST ILK IMMP2L IMMT IMP3 IMPA2 INAFM1 INCA1 INF2 ING1 ING3 ING5 INO80B INO80B-WBP1 INO80E INPP5A INPP5B INPP5F INPPL1 INTS1 INTS12
INTS13 INTS14 INTS4 INTS5 INTS6 INTS9 INVS IP6K2 IPO4 IPPK IQCB1 IQCH IQCK IQSEC1 IQSEC2 IQSEC3 IQUB IREB2 IRF1 IRF2BP2 IRF3 IRF8 IRX3 ISCA2 ISG20
ISL2 ISOC1 ISOC2 IST1 ITGA3 ITGA5 ITGB3BP ITIH1 ITPKA ITPR1 IVD IVNS1ABP IZUMO4 JADE1 JAG2 JKAMP JMJD4 JMJD7 JOSD2 JPH3 JPT2 JRK JUND KANSL1 KANSL2
KAT6B KATNAL2 KATNB1 KAZALD1 KBTBD4 KBTBD6 KBTBD7 KCMF1 KCNAB2 KCNJ5-AS1 KCNK1 KCNK10 KCNK15 KCNK4 KCNQ2 KCNT1 KCNT2 KCTD10 KCTD11 KCTD15 KCTD2 KCTD21 KCTD5 KDELR1 KDM1B
KDM2A KDM4B KDM4C KDM4D KDM5B KGD4 KHDRBS1 KIAA0040 KIAA0232 KIAA0319L KIAA0586 KIAA0930 KIAA1191 KIAA1328 KICS2 KIDINS220 KIF1B KIF1C KIF20A KIF21B KIF22 KIF26A KIF27 KIFC2 KITLG
KIZ KLC1 KLF10 KLF11 KLF15 KLF16 KLF4 KLF7 KLHDC3 KLHL20 KLHL21 KLHL24 KLHL25 KLHL26 KLHL35 KLHL7 KLK1 KMT2A KMT2B KMT2D KMT5A KNL1 KNOP1 KRABD3 KRABD4
KRAS KREMEN1 KRI1 KRR1 KRT18 KRT3 KRT6A KRT7 KRT77 KRT8 KSR1 KTI12 KTN1 KYAT1 L3HYPDH L3MBTL1 L3MBTL4 LACTB LAMA5 LAMP2 LAMTOR2 LAMTOR4 LAMTOR5 LANCL2 LARP4
LAS1L LAT LCA5L LCAT LCK LCLAT1 LCORL LDLR LDLRAP1 LEKR1 LENEP LEPR LEPROT LFNG LGALS3 LGI3 LHX3 LIAS LIFR LIG1 LIG4 LILRA5 LIMK1 LIN54 LIN7B
LIN9 LINC03040 LIPT1 LIPT2 LITAF LITAFD LIX1L LLGL2 LMBR1 LMF1 LMF2 LMNA LMO4 LNX2 LOC645967 LOC730098 LPAR5 LPGAT1 LPIN1 LPXN LRGUK LRIF1 LRP6 LRPAP1 LRPPRC
LRRC1 LRRC14 LRRC27 LRRC28 LRRC3 LRRC41 LRRC45 LRRC47 LRRC61 LRRC75B LRRC8A LRRFIP1 LRSAM1 LRTOMT LSAMP LSG1 LSM10 LSM12 LSM14B LSM7 LSR LSS LTAP1 LTBP3 LTBP4
LUC7L LUC7L3 LUZP1 LXN LY9 LYPLA1 LYRM1 LYRM4 LYSET LYSMD1 LYSMD4 LZIC LZTS3 MACF1 MACO1 MACROH2A2 MAD2L1BP MAD2L2 MADCAM1 MADD MAF1 MAFK MAGED2 MAGI1 MAGI3
MAGOH MAK16 MALSU1 MALT1 MAML3 MAN1B1 MAN2A2 MAN2B2 MAN2C1 MANBAL MAOA MAP1A MAP1LC3B MAP1S MAP2K1 MAP2K4 MAP3K1 MAP3K12 MAP3K21 MAP3K9 MAP7D1 MAP7D3 MAPK10 MAPK15 MAPK6
MAPK7 MAPK8 MAPK8IP3 MAPK9 MAPKAPK3 MAPKBP1 MAPRE1 MARCHF2 MARCHF6 MARCHF7 MARCHF8 MARK2 MARK4 MAST1 MAST3 MAST4 MAT2A MAU2 MAX MBD3L1 MBD4 MBD6 MBNL1 MBTD1 MBTPS2
MCEE MCF2L MCIDAS MCL1 MCM4 MCM7 MCM8 MCPH1 MDC1 MDH1 MDH2 MDM4 MDS2 ME2 MEA1 MED11 MED18 MED23 MED26 MED27 MED30 MED31 MEF2B MEGF11 MEGF6
MEIS1 MEPCE MESD METAP2 METTL1 METTL15 METTL18 METTL25 METTL27 MEX3B MEX3D MFN1 MFN2 MFSD1 MFSD12 MGAT1 MGLL MGMT MGRN1 MGST3 MIA2 MIA3 MIB2 MICAL1 MICAL2
MICAL3 MICALL1 MICALL2 MICOS13 MID1IP1 MIEN1 MIER1 MIER2 MIER3 MIMS2 MINDY4B MITD1 MITF MIX23 MKLN1 MKNK1 MKNK2 MKRN1 MKRN2 MLEC MLLT3 MLST8 MMD MMGT1 MNAT1
MOAP1 MOB1A MOB3A MOB4 MOCS2 MOCS3 MON1B MORC3 MORF4L1 MORN2 MOV10 MPC1 MPHOSPH10 MPHOSPH6 MPHOSPH9 MPI MPLKIP MPPE1 MPST MPV17 MPV17L2 MPZ MRM3 MRNIP MROH6
MROH7 MROH8 MRPL11 MRPL12 MRPL13 MRPL14 MRPL16 MRPL21 MRPL24 MRPL3 MRPL30 MRPL34 MRPL38 MRPL39 MRPL4 MRPL40 MRPL41 MRPL44 MRPL46 MRPL49 MRPL55 MRPS11 MRPS16 MRPS2 MRPS22
MRPS23 MRPS24 MRPS25 MRPS27 MRPS28 MRPS30 MRPS31 MRPS34 MRPS6 MRTFA MSH6 MSL1 MSMO1 MSMP MSN MSRB1 MST1 MST1R MT2A MTA1 MTBP MTCH1 MTCH2 MTCL1 MTCL2
MTCP1 MTDH MTERF2 MTERF3 MTERF4 MTF1 MTF2 MTFMT MTFR1 MTG2 MTHFD2L MTHFR MTIF2 MTMR1 MTMR12 MTMR14 MTMR4 MTMR7 MTMR9 MTNAP1 MTO1 MTOR MTRFR MTTP MUC1
MUS81 MUTYH MVD MXI1 MYADM MYBL1 MYBL2 MYDGF MYEF2 MYEOV MYG1 MYH10 MYH9 MYL11 MYL12A MYL12B MYL6 MYL9 MYO10 MYO19 MYO1B MYO1C MYO9A MYO9B MYORG
NAA38 NAA40 NAA50 NACA2 NACC1 NADK NADSYN1 NAE1 NAGK NAIF1 NANOS1 NANOS3 NAPEPLD NARS1 NASP NBPF1 NCALD NCAN NCAPG2 NCAPH2 NCBP2 NCBP2AS2 NCDN NCEH1 NCK1
NCOA3 NCOA4 NCOR1 NCOR2 NDC1 NDEL1 NDRG1 NDST2 NDUFA11 NDUFA12 NDUFA2 NDUFA3 NDUFAB1 NDUFAF3 NDUFAF4 NDUFAF5 NDUFAF8 NDUFB1 NDUFB11 NDUFB3 NDUFB7 NDUFB9 NDUFC2 NDUFC2-KCTD14 NDUFS3
NDUFS7 NDUFV2 NDUFV3 NECAB3 NECAP1 NECAP2 NECTIN3 NEDD4L NEDD8 NEDD8-MDP1 NEIL1 NEIL2 NEK3 NELFB NELFCD NENF NEU3 NEURL1 NEURL2 NFASC NFAT5 NFATC2IP NFE2 NFE2L3 NFIB
NFIL3 NFIX NFKB2 NFKBIB NFKBID NFKBIE NFKBIL1 NFS1 NFYC NHERF2 NHP2 NHS NHSL2 NIBAN2 NIBAN3 NINJ1 NIPAL3 NIPBL NISCH NIT1 NKAIN1 NLGN2 NLK NLRC5 NME1
NME2 NME6 NMNAT1 NMRAL1 NMT2 NNT NOA1 NOC2L NOCT NOL12 NOL4L NOL8 NOL9 NOLC1 NOP14 NOP16 NOP56 NOP9 NOS3 NOSIP NOTCH3 NOTUM NOXA1 NPB NPC2
NPHP3 NPLOC4 NPM1 NPR3 NPRL2 NPRL3 NQO1 NQO2 NR1H2 NR1H3 NR2C2 NR4A1 NR6A1 NRBP2 NRM NSA2 NSD3 NSFL1C NSL1 NSMCE4A NSMF NT5C1A NT5C2 NT5DC3 NTAN1
NTAQ1 NTHL1 NUB1 NUBPL NUCB1 NUDCD1 NUDCD3 NUDT15 NUDT18 NUDT3 NUDT7 NUF2 NUMA1 NUMB NUMBL NUP153 NUP155 NUP160 NUP214 NUP37 NUP54 NUS1 NUTF2 NXF1 NXN
NXNL2 OAS3 ODC1 OGA OGDHL OGFOD2 OGFOD3 OLIG1 ONECUT1 OPA1 OPN3 ORAI2 ORC5 ORC6 ORMDL1 ORMDL2 ORMDL3 OSBPL10 OSBPL11 OSBPL6 OSBPL9 OSCAR OSGEPL1 OSGIN2 OTUB1
OTUD4 OTUD5 OTUD7B OTULIN OXCT1 OXLD1 OXR1 P2RX5 P2RY11 P4HB PA2G4 PAAT PABPC1 PABPC1L PACRGL PACS1 PAFAH2 PAICS PAK1 PALB2 PALS1 PAN2 PANK4 PAQR3 PAQR4
PAQR5 PAQR9 PARD6A PARK7 PARL PARP16 PARP6 PARPBP PARS2 PAWR PAXIP1 PBX3 PCBD1 PCBD2 PCCA PCDH1 PCGF2 PCID2 PCIF1 PCLAF PCNA PCNT PCNX4 PCYOX1 PCYT1A
PDAP1 PDCD10 PDCD5 PDCD6 PDCD6IP PDE10A PDE2A PDE3A PDE6D PDE7A PDE8A PDHA1 PDIA3 PDIA6 PDIK1L PDK1 PDLIM2 PDLIM7 PDP1 PDPK1 PDRG1 PDXDC1 PDYN PEF1 PEG10
PELI1 PELI3 PEMT PER2 PER3 PES1 PEX10 PEX11A PEX13 PEX16 PEX19 PEX3 PEX39 PEX6 PFAS PFDN1 PFDN2 PFDN4 PFKFB4 PFKL PFKM PGA3 PGAM5 PGBD5 PGM2L1
PGM3 PHACTR4 PHB2 PHETA1 PHF1 PHF12 PHF13 PHF20 PHF21A PHF3 PHF7 PHF8 PHKA2 PHLDB2 PHLPP1 PHLPP2 PHRF1 PHYKPL PI4KA PIAS1 PIAS2 PIAS3 PICK1 PIERCE1 PIERCE2
PIF1 PIGB PIGBOS1 PIGG PIGQ PIGU PIGW PIGX PIK3C2B PIK3C2G PIK3R1 PIK3R3 PIM1 PIM2 PIP4K2A PIP4K2B PIP5K1C PIP5KL1 PIPOX PISD PITPNA PITPNC1 PITPNM1 PITRM1 PITX1
PJVK PKD2L2 PKDCC PKIG PKM PKMYT1 PKN1 PKN3 PKNOX1 PLA1A PLA2G4B PLAG1 PLAT PLAUR PLBD2 PLCB3 PLCD1 PLCD3 PLCG2 PLD1 PLD2 PLEC PLEKHA1 PLEKHA4 PLEKHA8
PLEKHF2 PLEKHG5 PLEKHG6 PLEKHH3 PLEKHM3 PLEKHO2 PLK2 PLPP1 PLSCR1 PLSCR3 PLXNA3 PLXNB2 PLXNB3 PLXND1 PM20D2 PMEL PMEPA1 PMM2 PMS1 PMS2 PMVK PNKP PNN PNPLA6 PNPLA7
PNPLA8 PNRC1 PNRC2 POC1A PODNL1 POLB POLD1 POLD3 POLD4 POLDIP2 POLE3 POLG POLK POLM POLN POLR1A POLR1B POLR1D POLR1E POLR1G POLR2A POLR2B POLR2C POLR2H POLR2I
POLR2L POLR3B POLR3D POLR3E POMGNT1 POMT2 POP7 POR POU6F1 PPAN PPARG PPAT PPCDC PPCS PPDPF PPDPFL PPFIA1 PPFIA3 PPFIA4 PPFIBP1 PPIB PPIG PPIL4 PPIL6 PPM1A
PPM1B PPM1J PPM1N PPME1 PPOX PPP1CA PPP1CB PPP1R12A PPP1R12B PPP1R12C PPP1R13B PPP1R13L PPP1R18 PPP1R1B PPP1R2 PPP1R21 PPP1R7 PPP2R2A PPP2R2D PPP2R5A PPP2R5B PPP2R5C PPP2R5E PPP4R3A PPP4R3B
PPP5D1P PPP6C PPP6R1 PPRC1 PPT2 PQBP1 PRAMEF18 PRB4 PRCC PRCP PRDM10 PRDM11 PRDM4 PRDX1 PRDX2 PRDX4 PRELID3A PRELID3B PREX1 PRICKLE4 PRIMPOL PRKAA1 PRKAG2 PRKAR2A PRKCB
PRKCI PRKCZ PRKD2 PRKDC PRKRA PRKRIP1 PRMT1 PRMT2IP PRMT7 PRMT9 PROM2 PROSER3 PRP4K PRPF39 PRPF40A PRPF40B PRPF8 PRPSAP1 PRPSAP2 PRR3 PRR5 PRRC1 PRRC2C PRRG2 PRRG4
PRRT1 PRSS27 PRTG PRXL2B PSCA PSIP1 PSMA7 PSMB6 PSMB7 PSMC1 PSMC2 PSMD11 PSMD13 PSME1 PSME3 PSMF1 PSMG3 PSMG4 PSRC1 PSTK PTAR1 PTBP3 PTCD1 PTCD2 PTCD3
PTDSS1 PTDSS2 PTEN PTER PTGDS PTGER4 PTGS1 PTOV1 PTP4A1 PTP4A2 PTPA PTPN1 PTPN12 PTPN2 PTPN21 PTPRA PTPRE PTPRH PTPRM PTPRN2 PTPRU PTRH1 PTTG1IP PUF60 PUS10
PUS7 PVRIG PWWP2A PWWP3A PYCR1 PYCR2 PYCR3 PYGO2 QRICH1 QRICH2 QSOX2 QTGAL QTMAN QTRT2 RAB11A RAB11B RAB11FIP1 RAB11FIP4 RAB11FIP5 RAB14 RAB18 RAB22A RAB26 RAB27A RAB28
RAB29 RAB2B RAB3A RAB3IL1 RAB3IP RAB40B RAB43 RAB4A RAB5B RAB5C RAB6A RAB7B RAB8A RAB8B RABAC1 RABEP2 RABGGTA RACK1 RAD1 RAD21L1 RAD50 RAD51 RAD51AP2 RAD51C RAD52
RAD54L RAD9A RAF1 RAI1 RAI2 RALA RALBP1 RALGDS RALY RAMAC RAN RANBP10 RANGAP1 RAP2B RAPGEF3 RAPGEF5 RASIP1 RASSF4 RASSF5 RAVER1 RBBP5 RBBP6 RBCK1 RBFOX1 RBKS
RBL2 RBM10 RBM15 RBM27 RBM28 RBM3 RBM38 RBM39 RBM42 RBM4B RBMS1 RBP4 RBPJ RBPMS RBX1 RC3H1 RCCD1 RCN1 RDH5 REC114 RECQL4 REG4 REL RELL2 RELT
REPIN1 REPS1 REV3L REX1BD REXO1 REXO2 REXO4 RFC2 RFC5 RFK RFX1 RFX5 RFX8 RFXANK RGMB RGS13 RGS14 RGS16 RGS5 RGS9BP RHBDD3 RHBDF2 RHCE RHOA RHOF
RHOT2 RIBC1 RIC8A RIC8B RIMOC1 RIMS3 RIPOR3 RITA1 RLF RMDN2 RMDN3 RMND1 RMND5A RMND5B RNASE4 RNASEH2A RNASEH2C RNASEK RNASEK-C17orf49 RNF121 RNF123 RNF126 RNF138 RNF151 RNF166
RNF19B RNF223 RNF32 RNF34 RNF38 RNF44 RNF6 RNF7 RNFT1 RNH1 RNPEP RO60 ROBO1 ROCK2 ROGDI ROMO1 RORC RP9 RPAP1 RPGRIP1L RPH3A RPIA RPL10A RPL12 RPL14
RPL18 RPL18A RPL19 RPL22 RPL22L1 RPL23 RPL26L1 RPL29 RPL31 RPL34 RPL35 RPL36 RPL37 RPL39L RPL5 RPL7A RPL9 RPN2 RPP14 RPP40 RPRD1B RPS11 RPS13 RPS14 RPS15
RPS15A RPS17 RPS19 RPS2 RPS20 RPS25 RPS27L RPS6 RPS6KB2 RPS6KC1 RPS7 RPUSD1 RPUSD2 RPUSD4 RRAGA RRAS2 RRM1 RRM2B RRP1 RRP15 RRP8 RRS1 RSAD1 RSBN1 RSBN1L
RSF1 RTEL1 RTEL1-TNFRSF6B RTF1 RTF2 RTKN2 RTN2 RTN4R RTRAF RTTN RUMY2 RUSC1 RUSC2 RUVBL1 RWDD1 RXRB RXYLT1 S100A11 S100A14 SAC3D1 SACK1D SACM1L SACS SAG SAMD11
SAMM50 SAPCD2 SAR1A SAR1B SARAF SARNP SASS6 SAXO1 SAXO2 SAXO4 SAXO5 SBNO1 SBNO2 SCAF1 SCAF11 SCAF4 SCAF8 SCAMP3 SCAMP5 SCAND1 SCAP SCAPER SCARB1 SCD SCLT1
SCNM1 SCNN1D SCO1 SCPEP1 SCRIB SCRN2 SCYL1 SDCBP2 SDCCAG8 SDHAF3 SEC11A SEC11C SEC13 SEC14L5 SEC22B SEC61A1 SEC61B SEC63 SECISBP2 SECISBP2L SEH1L SEL1L SELENOH SELENOI SELENOP
SELENOS SELENOW SEMA3B SEMA3C SEMA6C SEMA6D SENP1 SENP3 SENP8 SEPTIN1 SEPTIN10 SEPTIN2 SEPTIN6 SEPTIN7 SEPTIN8 SEPTIN9 SERBP1 SERINC5 SERPINE3 SERPINI1 SERTAD1 SERTAD2 SESN1 SETD1A SETD3
SETD5 SETD6 SETMAR SETX SF3A3 SF3B6 SFMBT1 SFN SFTPC SFXN5 SGCA SGCE SGK1 SGK2 SGK3 SGMS1 SGO1 SGSH SGSM2 SGTB SH2B3 SH2D2A SH2D3A SH2D3C SH3BGR
SH3BP4 SH3BP5L SH3GLB1 SH3GLB2 SHANK2 SHARPIN SHB SHC1 SHFL SHISA7 SHKBP1 SHLD2 SHMT1 SHROOM1 SHROOM3 SIAE SIAH1 SIAH2 SIGMAR1 SIKE1 SIMC1 SIPA1 SIPA1L3 SIRAL1 SIRT2
SIRT3 SIRT4 SIVA1 SIX5 SKAP2 SKIC8 SKP1 SLA2 SLAIN2 SLBP SLC11A2 SLC12A5 SLC12A7 SLC12A8 SLC12A9 SLC15A3 SLC15A4 SLC16A1 SLC16A3 SLC16A5 SLC16A7 SLC17A7 SLC19A2 SLC1A3 SLC1A7
SLC20A2 SLC22A15 SLC22A4 SLC22A5 SLC22A8 SLC24A1 SLC25A1 SLC25A13 SLC25A19 SLC25A20 SLC25A25 SLC25A33 SLC25A37 SLC25A40 SLC25A5 SLC26A11 SLC26A9 SLC27A1 SLC27A3 SLC27A5 SLC29A1 SLC2A11 SLC2A13 SLC2A8 SLC30A5
SLC30A6 SLC31A1 SLC33A1 SLC35A3 SLC35A4 SLC35B4 SLC35C1 SLC35E2A SLC35E2B SLC35H1 SLC36A4 SLC38A2 SLC38A3 SLC39A1 SLC39A10 SLC39A13 SLC39A14 SLC39A3 SLC41A1 SLC41A3 SLC43A1 SLC44A1 SLC44A2 SLC45A3 SLC46A1
SLC48A1 SLC4A1 SLC4A2 SLC4A3 SLC4A7 SLC4A8 SLC50A1 SLC51A SLC5A3 SLC5A6 SLC60A1 SLC60A2 SLC66A1 SLC6A6 SLC71A1 SLC75A1 SLC7A6OS SLC8A3 SLC8B1 SLC9A6 SLC9A7 SLC9B1 SLC9D1 SLF1 SLIT1
SLITRK1 SLTM SLX9 SMAD3 SMAD6 SMAP1 SMAP2 SMARCA2 SMARCA4 SMARCAL1 SMARCD2 SMC1A SMC3 SMC5 SMG1 SMG7 SMG8 SMIM10L2A SMIM10L2B SMIM13 SMIM19 SMIM7 SMIM8 SMPD2 SMYD2
SNAI1 SNAP29 SNAP47 SNAPC2 SNAPC3 SNAPC4 SNAPC5 SNAPIN SND1 SNED1 SNF8 SNRNP200 SNRNP27 SNRPA SNRPD3 SNRPE SNTB2 SNUPN SNX1 SNX11 SNX12 SNX13 SNX21 SNX24 SNX6
SNX8 SOCS4 SOCS5 SOD2 SOS1 SOWAHC SOX13 SOX15 SOX7 SOX9 SP1 SP2 SP4 SPA17 SPACA3 SPAG1 SPAG4 SPAG5 SPAST SPATA17 SPATA24 SPATA2L SPCS3 SPDL1 SPECC1
SPEF2 SPEM1 SPESP1 SPG21 SPG7 SPHK2 SPIB SPICE1 SPPL2B SPR SPRYD7 SPSB1 SPTAN1 SPTBN1 SPTBN2 SPTBN4 SPTSSA SPX SQLE SQSTM1 SRA1 SREK1IP1 SRGAP2C SRGAP3 SRI
SRM SRP14 SRPK1 SRPK2 SRPK3 SRRM2 SRRT SRSF1 SRSF10 SRSF6 SRXN1 SS18 SS18L1 SSBP1 SSC4D SSH2 SSH3 SSR1 SSRP1 SSTR2 SSU72 SSX5 ST3GAL2 ST6GALNAC4 ST6GALNAC6
STAM2 STAP2 STARD3 STARD9 STAT5A STAU1 STC2 STEEP1 STK10 STK17A STK25 STK32C STK35 STK40 STKLD1 STMN2 STMN3 STN1 STOML1 STOML2 STPG1 STRADA STRAP STRBP STRIP1
STRIP2 STRN4 STT3B STX16 STX16-NPEPL1 STX18 STX1A STXBP1 STXBP2 STXBP4 STYX STYXL1 SUCO SUGCT SUGP1 SULT6B1 SUN1 SUPT3H SUPT4H1 SURF1 SURF4 SV2C SVBP SVIP SWT1
SYNCRIP SYNGAP1 SYNGR3 SYNM SYP SYPL1 SYS1 SYS1-DBNDD2 SYT5 SYVN1 SZRD1 TAB3 TACC1 TACC2 TACO1 TACR2 TADA3 TAF10 TAF13 TAF15 TAF2 TAF4 TAF5L TAFA2 TAGLN
TAGLN2 TANC1 TAP2 TARBP2 TARDBP TARS2 TARS3 TAS1R1 TASOR TASOR2 TATDN1 TATDN3 TBC1D1 TBC1D10B TBC1D13 TBC1D14 TBC1D16 TBC1D17 TBC1D24 TBC1D31 TBC1D9B TBCB TBCCD1 TBCD TBCE
TBL1X TBL3 TBX6 TC2N TCAIM TCEA1 TCEA2 TCERG1 TCF25 TCF3 TCFL5 TCIRG1 TCP11L2 TCTA TCTN1 TDP2 TDRD3 TEAD1 TEAD3 TEC TECPR2 TECR TEDC1 TEDC2 TEFM
TELO2 TEN1 TENM3 TENT4A TENT4B TENT5A TEPSIN TERT TES TESMIN TEX14 TEX2 TEX22 TEX261 TEX38 TFAP2A TFE3 TFEB TFRC TGIF2 TGS1 THADA THAP4 THEM6 THOP1
THRAP3 THTPA THUMPD1 THUMPD3 THYN1 TICAM2 TIGD5 TIGD6 TIGD7 TIMM17B TIMM21 TIMM29 TIMM44 TIMM9 TIMMDC1 TINAG TIPIN TJP1 TJP2 TJP3 TK1 TLCD2 TLE5 TLE6 TLNRD1
TM2D3 TM4SF5 TM7SF3 TMA16 TMBIM1 TMCO6 TMED7 TMEM101 TMEM105 TMEM11 TMEM115 TMEM116 TMEM120B TMEM128 TMEM131 TMEM131L TMEM134 TMEM141 TMEM145 TMEM160 TMEM165 TMEM179B TMEM183A TMEM184A TMEM184B
TMEM186 TMEM200B TMEM201 TMEM219 TMEM222 TMEM223 TMEM242 TMEM250 TMEM254 TMEM256 TMEM256-PLSCR3 TMEM258 TMEM259 TMEM260 TMEM267 TMEM38A TMEM41A TMEM41B TMEM43 TMEM45A TMEM47 TMEM52 TMEM63A TMEM63B TMEM68
TMEM69 TMEM70 TMEM87B TMEM9 TMEM97 TMIGD3 TMSB10 TMTC3 TMUB2 TNFAIP8 TNFRSF10A TNFRSF12A TNFRSF19 TNFRSF1A TNFRSF1B TNFRSF6B TNFRSF8 TNK1 TNK2 TNNC1 TNPO3 TNRC6B TNRC6C TNS2 TNXB
TOB2 TOE1 TOM1L2 TOMM5 TOMM7 TONSL TOP1MT TOP3B TOR1AIP1 TOR1B TOR2A TOR3A TOX4 TP53BP1 TP53I3 TPBG TPCN2 TPD52L2 TPGS2 TPI1 TPM4 TPMT TPP2 TPPP TPRG1L
TPRN TPST2 TPX2 TRA2B TRABD2A TRADD TRAF2 TRAF3 TRAF7 TRAJ23 TRAJ24 TRAPPC1 TRAPPC3 TRAPPC4 TRAPPC9 TRDMT1 TRERF1 TREX1 TREX2 TRGV2 TRIAP1 TRIB1 TRIM13 TRIM15 TRIM27
TRIM29 TRIM3 TRIM32 TRIM36 TRIM37 TRIM39 TRIM44 TRIM47 TRIM62 TRIM69 TRIP10 TRIP13 TRIP4 TRIP6 TRIQK TRIT1 TRMT1 TRMT10A TRMT13 TRMT1L TRMT6 TRMT61B TRPC4AP TRPM4 TRUB2
TSC2 TSEN15 TSEN54 TSFM TSGA10 TSHZ2 TSLIG3A TSLIG3B TSLIG3C TSNARE1 TSNAXIP1 TSPAN10 TSPAN12 TSPAN17 TSPAN18 TSPAN4 TSR1 TSSC4 TSSK3 TST TSTD3P TTBK2 TTC13 TTC16 TTC19
TTC21B TTC23 TTC27 TTC31 TTC33 TTC4 TTC9C TTF1 TTF2 TTI1 TTLL12 TTLL5 TTLL7 TTYH3 TUBB3 TUBGCP3 TUBGCP6 TUFT1 TUT1 TUT4 TVP23B TWF1 TXLNG TXNDC5 TXNDC9
TXNIP TXNL4A TYMP TYMS TYRO3 TYW3 U2SURP UACA UAP1 UBA1 UBA2 UBA5 UBAC1 UBAP2 UBAP2L UBE2A UBE2B UBE2E2 UBE2J2 UBE2O UBE2Q1 UBE2U UBE2V1 UBE2W UBE3A
UBE3B UBE4A UBIAD1 UBL4A UBP1 UBQLN4 UBR2 UBTF UBXN8 UCHL3 UCHL5 UCK1 UCKL1 UCP2 UFC1 UFD1 UFL1 UFSP1 UFSP2 UGCG UGDH UGP2 UGT3A2 UHMK1 UIMC1
ULBP3 ULK1 ULK3 ULK4 UNC45A UNC50 UNC93B1 UNK UPF1 UPF3A UPRT UQCC6 UQCR10 UQCR11 UQCRC2 UQCRH UQCRQ URB1 URB2 URI1 UROS USB1 USP13 USP14 USP15
USP20 USP21 USP25 USP3 USP30 USP31 USP35 USP36 USP37 USP43 USP48 USP49 USP5 USPL1 UTP15 UTP18 UTP3 UTRN UVSSA VAMP1 VAMP3 VAMP4 VAMP7 VAPB VARS1
VARS2 VASH2 VAV2 VCF1 VCPIP1 VCPKMT VDR VEGFA VEZF1 VEZT VGLL4 VIPAS39 VMA12 VMAC VPS13B VPS25 VPS33A VPS35 VPS37A VPS45 VPS4A VPS51 VPS72 VPS9D1 VRK1
VRK2 VRK3 VRTN VSIG10 VSIG10L VSIG8 VSIR VWA3A VWA5B2 VWCE WARS1 WAS WASF1 WASF2 WASHC5 WASL WBP11 WBP2 WDFY2 WDHD1 WDPCP WDR1 WDR11 WDR20 WDR24
WDR25 WDR26 WDR27 WDR31 WDR36 WDR37 WDR38 WDR4 WDR45B WDR47 WDR5 WDR54 WDR6 WDR73 WDR74 WDR76 WDR81 WDR83 WDR87 WDR91 WDR93 WDTC1 WFDC12 WFDC3 WFIKKN1
WHAMM WHR1 WIPI1 WNK1 WNT7B WRAP53 WWP1 WWP2 WWTR1 XPNPEP1 XPO4 XPO6 XPO7 XPR1 XRCC1 XRCC3 XRCC6 XXYLT1 YBX1 YDJC YEATS4 YIF1B YIPF2 YIPF6 YJU2
YOD1 YTHDC1 YTHDC2 YTHDF3 YWHAQ YY1AP1 ZBTB11 ZBTB17 ZBTB18 ZBTB22 ZBTB24 ZBTB26 ZBTB3 ZBTB35 ZBTB37 ZBTB38 ZBTB4 ZBTB40 ZBTB45 ZBTB48 ZBTB7A ZBTB7B ZC2HC1A ZC3H10 ZC3H14
ZC3H6 ZC3HAV1L ZC3HC1 ZCCHC10 ZCCHC24 ZCCHC4 ZCCHC8 ZCCHC9 ZDHHC1 ZDHHC13 ZDHHC14 ZDHHC2 ZDHHC5 ZDHHC9 ZEB1 ZER1 ZFAND3 ZFHX2 ZFP14 ZFP2 ZFP91 ZFP91-CNTF ZFR ZFTRAF1 ZFX
ZFYVE1 ZFYVE19 ZFYVE21 ZHX1 ZHX1-C8orf76 ZHX2 ZKSCAN2 ZMIZ2 ZMPSTE24 ZMYM2 ZMYM3 ZMYM4 ZMYM5 ZMYND12 ZNF10 ZNF140 ZNF146 ZNF148 ZNF165 ZNF174 ZNF195 ZNF200 ZNF205 ZNF219 ZNF225
ZNF226 ZNF232 ZNF251 ZNF263 ZNF276 ZNF277 ZNF281 ZNF282 ZNF300 ZNF302 ZNF319 ZNF320 ZNF324 ZNF333 ZNF335 ZNF337 ZNF341 ZNF35 ZNF385A ZNF391 ZNF398 ZNF404 ZNF408 ZNF41 ZNF425
ZNF432 ZNF436 ZNF441 ZNF444 ZNF449 ZNF460 ZNF473 ZNF48 ZNF513 ZNF524 ZNF530 ZNF536 ZNF548 ZNF554 ZNF557 ZNF558 ZNF561 ZNF565 ZNF567 ZNF568 ZNF574 ZNF579 ZNF580 ZNF581 ZNF583
ZNF589 ZNF592 ZNF605 ZNF616 ZNF622 ZNF628 ZNF639 ZNF641 ZNF646 ZNF652 ZNF654 ZNF668 ZNF687 ZNF692 ZNF695 ZNF697 ZNF7 ZNF718 ZNF721 ZNF740 ZNF746 ZNF75A ZNF75D ZNF76 ZNF765
ZNF77 ZNF770 ZNF771 ZNF775 ZNF780A ZNF805 ZNF821 ZNF836 ZNF841 ZNF891 ZNFX1 ZNRF2 ZP1 ZSCAN10 ZSCAN20 ZSCAN22 ZSCAN32 ZSCAN9 ZSWIM3 ZSWIM7 ZSWIM8 ZWINT

Transcription factor: ORC1 (origin recognition complex subunit 1)
